# NONHSAG049123

Organism: Homo sapiens
Source: miEAA, NPInter mature

microRNAs (3):
- hsa-miR-135b-5p
- hsa-miR-1224-3p
- hsa-miR-212-5p
